15467184-Table3b
Homo sapiens, Harmonizome dataset GeneSigDB Published Gene Signatures

Study: PMID:15467184
Link: http://genesigdb.org/genesigdb/signaturedetail.jsp?signatureId=15467184-Table3b
Set type: PubMedID
Association: gene-PubMedID associations by PubMedID of publication reporting gene signature
Measurement: association by data aggregation

Genes (29):
ACAT2, BAP1, BLMH, CA9, CALM3, CAPZB, CCT8, COX7A2L, E2F4, FEN1, GALNT1, GJA1, KLHDC4, MEST, MRPS15, MRPS35, NUDC, NUP37, PDIA4, POLR1C, REPIN1, RPIA, SCARB1, SNRPA1, TFF3,
TMUB1, TRIR, TUBA4A, UBE2C
